Organism: Homo sapiens
Source: TISSUES (Jensen lab), knowledge channel; confidence from 1 to 5
Aspect: BrendaTissueOBO

Genes annotated directly: confidence 4, UniProtKB-RC (260):
CADPS2, PCIF1, RPS12, SYBU, CRTC3, RPL7, DDX31, MAD2L1, PARD3, CASZ1, SMOX, DHX33, MRTFA, NIN, HAVCR2, CTAG2, TPR, LONRF1, ERMP1, RIOK2, ZNF397, PTBP1, URI1, MB21D2, ZNF407,
PSMD3, DPP8, ATF5, INO80D, ENGASE, PSMC4, MKS1, PPP2CB, MET, EIF2B3, DGAT2, VPS54, YWHAQ, ZNF396, SUGT1, PCSK6, P3H4, TSR1, ABHD6, PSMC5, ANKRD50, CORO7, EHD4, COP1, RNF128,
ACTBL2, CCT7, YWHAG, TMEM176A, FASTKD4, PYROXD1, HAX1, FNBP1L, CALML5, HBP1, SUPT16H, NTRK1, ZNF211, GGT1, MTDH, ZNF322, INTS3, CCAR1, SERPINB3, GABPB1, FBXO45, TASP1, DNM1L, TFDP3, SEC11A,
KLHL21, RPL28, ABLIM3, MAP1LC3B, HIF1A, WDR77, CAD, KLF11, HCFC1, SIRT5, DNAJA3, CCDC40, ECI2, RYR3, LMBR1, LIMK2, AMDHD1, RBM15, RABEP2, EIF3A, LIMA1, APOF, TBC1D8B, PRPSAP1, SLC38A5,
ESYT1, ZW10, MED15, AZI2, ETNK2, GBA1, SORBS2, PSD3, GCC1, ZNF621, MAGEC2, KPNA1, NOC3L, ZBTB14, HSD17B13, ALKBH5, USP47, AP5M1, KLHDC2, EIF3M, SRSF11, C9orf78, IFT46, NRF1, MAPK3,
QARS, ISYNA1, TP73, DGCR8, ACBD4, SART3, DTD1, NOB1, RNF19A, ATP9A, GCKR, YKT6, MRPL50, DHRS2, SINHCAF, SLC22A9, USP48, ZDHHC7, CLTC, ARHGEF28, CYFIP1, WBP1L, GTF3C3, ACSS3, MSL3,
SRP14, NR5A2, H2BC17, ZNHIT6, DTL, CACYBP, SESN2, CPSF3, BFAR, TUFT1, RHNO1, IGHMBP2, MYO5C, CHD7, KARS1, ZFHX3, PRMT5, ACSL5, OGT, CEP290, PON3, ZNF574, ACACA, RETSAT, TPX2,
MAP3K8, LGALS1, ZNF513, SCAP, RC3H2, FGF2, KPNA2, FERMT1, UBR4, RNF8, MAPK7, ADI1, G2E3, RFC1, CWC22, ABCA5, HDDC2, ECD, NR1I2, IFI27L2, HLF, HDGF, RNF43, ZFR, MFSD2A,
NPAS1, HEATR6, CAV2, TFAM, CCT3, SLC66A1, PHF20, DCAF11, RBBP6, ABI1, GZF1, WDCP, NUGGC, MIOS, HDAC10, LRRC47, TEX10, ESRP2, DGKD, TESK1, ANAPC5, SMIM7, WDR82, DCAF12, SLC25A29,
BRAF, MAPK14, ARMC10, SLC38A2, CHP2, CORO7-PAM16, ZC4H2, ELMOD3, FBXO11, ADHFE1, EPAS1, HMGA2, LMF1, ATP13A1, CEP85, PPAT, GPR35, NOL9, VIM, SLA2, ABCB6, ASNSD1, UTP6, KYNU, MVK,
ATIC, VARS1, SLC38A4, FOCAD, KRABD4, TPTE, TMEM139, CPN2, RTCB, PXYLP1

Term: hepatoma cell
Primary carcinoma of the liver cells. It ranges from a well-differentiated tumour difficult to distinguish from normal hepatocytes to a poorly differentiated neoplasm. The cells may be uniform or markedly pleomorphic or may form giant cells. Several classification schemes have been suggested. Hepatocellular carcinoma is very rare in the united states and western europe, but it is one of the most common cancers in eastern asia and sub-saharan africa. The cases are preponderantly male and, racially, whites have the lowest rates.
Identifier: BTO:0000608
Parent terms: is a liver cancer cell; is a adenocarcinoma cell
Child terms with annotated genes: hepatoblastoma cell (20)
